Organism: Mus musculus
Source: MSigDB 2026.2.Mm, GO cellular component

Members (17):
Ddx20, Snrpb, Snrpf, Snrpd2, Snrpe, Snrpd1, Gemin4, Strap, Gemin6, Snrpd3, Gemin7, Gemin5, Gemin8, Fmr1, Gemin2, Smn1, Snrpg

Gene list: GOCC_SMN_SM_PROTEIN_COMPLEX
SMN-Sm protein complex
Exact source: GO:0034719
